Organism: Homo sapiens
Source: Harmonizome dataset DepMap CRISPR Gene Dependency
Set type: cell line
Association: gene-cell line associations by sensitivity of cell line to gene knockdown
Measurement: relative cell proliferation

Genes (305):
ETV5, MIMS2, GCFC2, PRRC2B, DLG4, ZDHHC5, OLIG2, HIVEP1, HTR7, UBE2E2, UBXN11, SRPX, NPAS2, CRTC2, IRAK1, AHR, ADGRG2, NCBP3, TFAP2A, GZF1, MLNR, NUP210, SLC10A7, ANKMY2, SUV39H1,
MITF, RPS6KA3, NEURL2, OPN3, LRRTM1, KRT6C, KAZALD1, EIF2AK4, G3BP1, SLC35F2, VDAC2, NRAS, PTK6, FTSJ1, GPR3, POTEC, OR4M1, ELFN2, KHNYN, GRIN1, ZNF317, COG5, ADIPOQ, LGI1, MFNG,
KIF1C, TAB1, PGLS, KLK15, SPEN, MAP3K6, PGP, SEPHS1, FBXO48, ZW10, DNASE2B, SNPH, CILP, SMTNL2, LONP2, MAP3K7, AASDH, PLD5, ASF1A, CSNK2A1, H3C3, TMEM80, TRIT1, NKAPD1, GPSM1,
TMIGD2, NKX1-2, CD300E, SOX6, KRT12, RAF1, LARGE1, EMC6, AOC3, STT3B, MRFAP1, ASNS, RAD52, ACTR5, SCN9A, CBLN4, NAP1L4, CCDC183, WNT11, UBL7, EMC2, KRT33B, HSPB1, TAF4, TBX2,
HOXB2, DUSP28, DPP9, IGSF21, CDHR4, SOCS3, NAA40, TBX3, SPO11, ACY3, PLAG1, SLC5A2, CAPN3, NUPR2, DIDO1, VEZF1, IFNL2, HEXD, ACHE, FSTL5, ZNF233, OR10Z1, TSPAN18, H1-4, PMVK,
SRSF4, PFN2, SOX10, RB1CC1, ARHGEF18, TRAF7, ASNSD1, HERC2, ERICH5, NBL1, FAM114A2, FGD4, DLG5, STX2, TMEM234, FANK1, DRG2, SYT16, C22orf42, ZNF106, MFSD6, NKD1, ELF2, VASN, MCPH1,
GJC1, PIGN, GAL3ST2, RPL3L, KIFC2, CNTNAP5, ZNF19, BTBD16, UBE3D, L2HGDH, SPMIP7, LMNB1, ABCF3, MSI2, KDM4A, H2BC14, COG7, AASDHPPT, MATN1, LZTS1, OR12D3, UBE4B, CMSS1, NFATC4, KCNK9,
MORF4L1, SEMA6C, TDP2, CFAP410, DOCK7, TENT5C, APBA3, CYP4A22, HTR1A, PSENEN, YTHDC2, KLHL28, SDR39U1, CDIP1, STT3A, GABARAP, SH3RF1, RGL2, ARHGEF40, PKDCC, ATG12, MTAP, MOB3C, TRMT44, CPXM2,
BACH1, PPP2R2A, OR2L2, CBLL1, FAM89A, IL21R, RTL8C, POTEF, SHOC2, PTH1R, TXK, IL32, FASN, LCMT1, GRM6, USP43, IFT54, DPH6, PLTP, GNA13, DCUN1D1, OR6C68, CADM2, SEC62, PHF8,
COG6, PCDH10, JTB, TSKU, PPM1G, F9, TULP4, ETV6, ZC3H10, SLC2A3, UNC5B, KIF2A, GPAA1, IER3, FUCA1, TAF3, ANKRD54, HSPA4, FKTN, RHNO1, PLA2G2A, TIMM8A, TSLIG3B, CRTC3, GTF3C6,
PDXP, TOX2, DXO, PDS5A, EPSTI1, OR2J3, PIEZO1, TGFB3, NR2C2, ATP1A4, ZMYM6, COMMD6, EGLN1, RNF31, NOL4, TEKT3, ABCA4, QTRT1, TMEM59, LAMTOR1, ULK4, EMC8, BCL9, CNNM1, ARNT,
EMSY, CHD1, CIDEB, ZNF143, DUSP9, CHCHD3, TICAM2, NAIF1, RAB3IL1, SPMIP9, IKBKG, ZNHIT1, MEN1, FAM171A2, MYL7, CCDC186, XPO7, ALOX5AP, INHBB, TRAF1, CLDN22, MYOF, NFRKB, GNG10, PIK3CD,
GNAS, ATXN7L3, POTEH, NR1H4, C16orf90

Gene list: HS944T
Cutaneous Melanoma cell line (Cancer Dependency Map)
Link: https://depmap.org/portal/cell_line/ACH-000632
